# Autosomal recessive spastic paraplegia type 55

Organism: Homo sapiens
Source: Orphanet rare diseases and associated genes

Autosomal recessive spastic paraplegia type 55 (SPG 55) is a rare, complex type of hereditary spastic paraplegia characterized by childhood onset of progressive spastic paraplegia associated with optic atrophy (with reduced visual acuity and central scotoma), ophthalmoplegia, reduced upper-extremity strength and dexterity, muscular atrophy in the lower extremities, and sensorimotor neuropathy. SPG55 is caused by mutations in the C12ORF65 gene (12q24.31) encoding probable peptide chain release factor C12orf65, mitochondrial.

Associated genes (1):
- MTRFR (mitochondrial translation release factor in rescue): disease-causing germline mutation(s), PMID:23188110

Identifier: ORPHA:320375
Parent terms: is a C12ORF65-related combined oxidative phosphorylation defect; is a Spastic paraplegia-optic atrophy-neuropathy and spastic paraplegia-optic atrophy-neuropathy-related disorder
